Bacillus spizizenii str. W23: curated Gene Ontology annotations
Source: UniProt-GOA
Evidence codes: EXP inferred from experiment; ISS sequence or structural similarity

cytoplasm (cellular component, GO:0005737)
- rbgA (Ribosome biogenesis GTPase A): located in, ISS

membrane raft (cellular component, GO:0045121)
- yeeF (Toxin YeeF): located in, ISS

plasma membrane (cellular component, GO:0005886)
- yeeF: located in, ISS

poly(ribitol-phosphate) beta-glucosyltransferase activity (molecular function, GO:0047266)
- tarQ (Poly(ribitol-phosphate) beta-glucosyltransferase): enables, EXP PMID:23027967
